GO term: negative regulation of G2/M transition of mitotic cell cycle
Species: Saccharomyces cerevisiae S288C
Database: Gene Ontology annotations
Description: Any signaling pathway that decreases or inhibits the activity of a cell cycle cyclin-dependent protein kinase to modulate the switch from G2 phase to M phase of the mitotic cell cycle.
Identifier: GO:0010972
Synonyms: negative regulation of mitotic entry
Parent terms: is a regulation of G2/M transition of mitotic cell cycle; is a negative regulation of mitotic cell cycle phase transition; is a negative regulation of cell cycle G2/M phase transition
Regulates: negatively regulates G2/M transition of mitotic cell cycle
Child terms with annotated genes: mitotic G2/M transition checkpoint (16)
Aspect: biological process
Evidence codes: IBA biological aspect of ancestor; IEA electronic annotation

Genes annotated directly (3):
- CDC55 (protein phosphatase 2A regulatory subunit CDC55): involved in, IEA
- DSF2 (Dsf2p): involved in, IBA
- SWE1 (tyrosine protein kinase SWE1): involved in, IBA

Further genes annotated to more specific terms (15):
- DDC1 (Ddc1p)
- SLD3 (Sld3p)
- MRC1 (chromatin-modulating protein MRC1)
- CDC7 (serine/threonine protein kinase CDC7)
- DBF4 (protein serine/threonine kinase activating protein DBF4)
- DPB11 (protein kinase activating protein DPB11)
- EXO1 (Rad2 family nuclease EXO1)
- SGS1 (ATP-dependent DNA helicase SGS1)
- CHK1 (serine/threonine protein kinase CHK1)
- RAD24 (Rad24p)
- POL2 (DNA polymerase epsilon catalytic subunit)
- DNA2 (bifunctional ATP-dependent DNA helicase/ssDNA endodeoxyribonuclease DNA2)
- SLD2 (Sld2p)
- MEC3 (Mec3p)
- MRE11 (MRX complex nuclease subunit)
